# layer 3 of OCx

Organism: Mus musculus
Source: Enrichr library Allen Brain Atlas
Set type: genes expressed above or below the brain average in a brain structure
Resource: http://www.brain-map.org/

Up-regulated or higher (301):
Npy1r, Ddx19a, Cyp39a1, Fbxo41, Kcnq5, Gtf2h4, Specc1l, Zdhhc8, Tmem198, Hcfc2, Dio2, Afap1l1, Arl4d, Cox18, Fam131a, Nemp1, Zbtb16, Lcn12, Ier5, Zfp37, Prrg3, Plekha4, ZNF606, Ccdc86, Epha4,
Atg4c, Mpig6b, Insm2, Crybb1, Prr3, Dusp6, Nadk, Ptgfrn, Susd4, Rab11fip4, Polr3h, Dusp3, Fos, R3hdm2, Egr3, Dusp18, Pdzrn3, Pde8b, Slc27a5, Fibin, Egr1, Tmem45b, Ing2, Adrb1, Fgf8,
Tgfbr1, Fgf5, Ube2t, Dnajb5, Pdp1, Baz1a, Gdf7, Dctn6, KIAA1244, Hrh1, Blvrb, Bhlhe40, Nherf4, Dhh, Lingo2, Spag5, HLA-A, Ppm1l, Toe1, Dclk1, Tmem132d, Lims2, Tdg, Ca5a, Rbm6,
Mst1r, Top2b, Psmg3, Rgl3, Nlk, Mphosph6, Slc4a11, Tesmin, Calhm6, Stx1a, Pitx3, Raph1, Dkk3, Abl1, Sumo2, Tnfrsf13b, Egr2, Cdkn1a, Sgsm1, Satb2, Ltb, Igfn1, Kcnh5, Bdnf, Syn1,
Pou5f2, Nudt17, Slc14a2, Rpp25, Cd34, Nr3c1, Slamf6, Gca, C17ORF59, Slc9a9, Cntn3, Casp8, ZNF334, Pla2g2e, Hkdc1, Jpt2, Mras, Dvl2, Mei4, Nptx2, Alkbh7, Mrpl55, Abhd14a, Tnnc1, Trib1,
C17ORF53, Fgf6, Wnt10a, Ang, Schip1, Mybl1, Ptpn5, Spats2l, Gpam, KIAA1107, Ptrh1, Bcor, Tsga10ip, Abcb6, Zbtb45, Boll, Tg, Asgr2, Acap1, Clec4f, A2ml1, Dtwd1, Tnfrsf19, Stard8, Hoxa3,
Cyb5d1, Per1, Pak6, Tnrc18, Camp, Itga4, Gdf6, Zfp281, Lrrk1, Baiap2l2, Ifitm5, KIAA1549L, Myrip, Dact2, Hic1, Cebpe, Kcnb1, Naxe, Blnk, Or13a1, Fbxl12, Upb1, Camk1g, Zfp428, Mat2b,
Rtf1, Mertk, Frmd6, Myl4, Irs2, Hoxd12, Cdh12, Vgll4, Satb1, Zbed3, Ppid, Ndufaf3, Xab2, Ubtd2, Spred1, Neil3, Nr4a1, Tmem86a, Rgmb, Prag1, Gipc1, Dusp14, Klf4, Cux2, Pknox2,
Il36a, Rragd, Elovl2, Erf, Or1b1, Agmat, Hnf1a, Nmd3, Ptn, Anxa11, Arpp21, Dennd5b, Sox18, Ralbp1, Akirin1, Mapk4, Npnt, Sinhcaf, C3ORF70, Wnt9a, Chrm4, Rptn, R3hdm1, Atoh8, Snap29,
Pcdh7, Glt8d2, Pim3, Atp6v1e2, Adpgk, Btg4, Cand2, Sytl2, Gsc2, Rnf214, ZNF282, Pcdhb4, Cd3g, Ykt6, Cuedc1, Rfx4, Sfxn3, Rfc5, Ppp1r3b, Lamc2, Hmgcr, Hddc3, Pcsk1, Dlg1, Hdac7,
Slc25a43, Pigh, CXORF56, Gins2, Nfix, Rgs4, Csrnp3, Hoxc12, Galnt7, Nectin3, Tbc1d30, Rorb, Smarca4, Spag6, Arnt, Egln1, Tmem217, Sema3g, Pak5, Gucy1a1, Mad2l2, Arhgap32, Fst, Ptgs2, Ccn1,
Fosb, Wdr83, Dnase1l1, KIAA1462, Ccnt1, Slc6a16, Hrh2, Nr4a3, Mtpn, ZNF175, Cables1, Nlrp2, Prkx, Unc13c, Jsrp1, Ltk, Prex1, Or52b4, Klf5, Tnfrsf11a, Fadd, Zfp655, Slc9a5, C17ORF96, CLEC18B,
Coch

Down-regulated or lower (300):
Zng1, Tppp3, Amy2b, Hopx, Prr18, Itpk1, Sema6a, Get1, Gjb1, Aspa, Septin4, Pdgfrl, CYP2J2, Adamts5, Carmil3, St8sia1, Mylk, Raf1, Sema6d, Tkt, Fam162a, Pacs2, Csf1, Cd81, Prr5l,
Ehd4, Usp54, Tubb4a, Mrps5, Disp2, Col9a1, Pcolce2, Kctd9, Maged2, Akap8, Sar1b, Fbxl4, Cdk18, Pnpla2, Sfrp2, Aldoc, Dctd, Cmtm5, Gprc5b, Caprin1, Ttyh2, Arhgap36, Abcc2, Fnta, Hmga1,
Mtss2, Abhd4, Daam1, Crat, Npr2, S100pbp, Dennd5a, Spag1, Nts, Lgals8, Dll1, Ece2, Gtf2h2, Ret, Asl, Abcg2, Tbc1d4, Ndufs3, Calb2, B3galt5, Ankrd55, Tnk1, Mrps22, Lypd3, Gsn,
Sms, Pik3r4, Htr2c, Snx22, Scand1, Pik3r3, Ldlr, Tbxas1, Cab39l, Sema5a, Rfk, Lrch1, Cachd1, S100a16, Erlin2, Fah, Pla2g4c, Carhsp1, Bpnt2, Tspan2, S100b, Ephb1, Eps15l1, Aimp2, Fgfr1,
Eif6, Prune2, Gtf2ird1, Selenop, Gatm, Nit2, Mog, Necab2, Scg2, Rnf13, Aif1l, Me1, Gpr137, Tbkbp1, Gpr101, Bcat1, Capza1, Glp1r, Uso1, Mpnd, Gltp, Tmem186, Polr2b, Ift52, Ano4,
Mepce, Anln, C16ORF13, Gtf2i, Slc8a3, Gfra1, Top1mt, Hcrtr1, Slc16a4, Txnip, Pnpla6, Sgpp1, Zbtb20, Col11a1, Tmem176a, Dpysl3, Ublcp1, Rpp21, Pak2, Dlk1, Qdpr, Sparc, Cacna2d2, Ngdn, Mvk,
Ech1, Tmem35a, Iscu, Adcyap1r1, C14ORF37, Dock6, Slc6a9, Limk2, Cldn11, Dbi, Cryab, Epm2aip1, Pld2, Arl2, Gkap1, Fstl1, Ddc, Rbm4, Pik3c2b, Retreg1, Nrsn2, Ncam1, Pcmtd1, Stk32a, Slc38a1,
Fdps, Fads1, Nbas, Cyp51, P4ha2, Lsamp, Anapc2, Slc5a3, Elovl5, Cntn2, Mobp, Klhl24, Txndc5, Glo1, Th, MZT2A, Igdcc4, Psat1, Pcdha7, Ostc, Rec8, Tmem205, Ethe1, Espl1, Copb2,
Lpar1, Qki, Ndrg1, Hs6st2, Jmjd8, Cisd2, Kcnj13, Trabd, Aldh1l1, Ndufaf1, Tmx1, Polr3e, Daam2, Hspb8, Adcy5, Kif12, Ecsit, Cbx5, Lrrc49, Dennd1b, Evi2a, Mettl21a, Tmem63a, Rit1, Fa2h,
Vat1, Endod1, Gmps, Crabp1, Osbpl9, Ahcyl2, Pcbp3, Lhfpl3, Bcan, Tmem106c, Gpr37, Gjc3, Chst2, Lrsam1, Pofut2, Ddr1, Fzd8, Zfp276, Slc41a3, Ldhd, Ahcy, Pgm1, Comtd1, Arhgef10, Tmem163,
Snx20, Clca2, Tcta, Gpx3, Utp6, Rpl18a, Aqp4, Nde1, Grb10, Marchf2, Alg2, Atp1a2, Avil, Mag, Rftn1, Atp1a4, Ache, Map2k6, Dpysl4, Jkamp, Flt1, Dtd1, Rasgrp3, Plekhh1, Ca2,
Wscd1, Tspan4, Cdx2, Zfp618, Abhd3, Angel2, Jund, Ampd3, SERPINB1, Use1, Idnk, Gfap, Slc33a1, Zfhx3, Cd99l2, Npc1, Hook3, Tanc1, Fabp5, Pbx3, Slco3a1, Pnpo, Inpp4b, Slc6a11, Tgds
